Organism: Homo sapiens
Source: Enrichr library Rummagene signatures
Set type: gene sets mined from supplementary tables of open-access papers
Resource: https://rummagene.com/

Labelled up (31):
ADSS1, AKR1B1, AMPD1, ATF4, C1QA, CA3, CAMK2G, CAT, CAV1, CKM, CTSB, CXCL10, ENO3, EPHX1, FCGR3A, FCGR3B, FOS, GPI, IRF7, KEAP1, MAPK12, OXCT1, PDE4A, PFKM, PGAM2,
PGK1, PKM, RAMP1, RYR1, SUCLG1, TPM2

Gene list: PMC3102668-pone.0019774.s021.xls-LR7 Vs LR6-up Regulation-Pig Gene Symbol
Study: PMC3102668
